# tracheary element differentiation

Organism: Arabidopsis thaliana
Source: Gene Ontology annotations
Aspect: biological process
Evidence codes: IBA biological aspect of ancestor; IMP mutant phenotype

The process in which a relatively unspecialized cell acquires the specialized features of a tracheary element.

Genes annotated directly (6):
- GATA12 (GATA transcription factor 12): involved in, IMP PMID:25265867
- LBD15 (LOB domain-containing protein 15): acts upstream of or within, IMP PMID:29444288 | involved in, IBA
- NAC075 (NAC domain containing protein 75): involved in, IMP PMID:25265867; IMP PMID:25535195
- RABG3B (RAB GTPase homolog G3B): acts upstream of or within, IMP PMID:20659276
- TED6 (tracheary element differentiation-related 6): involved in, IMP PMID:19383897; IBA
- TED7 (tracheary element differentiation-related 7): involved in, IMP PMID:19383897; IBA

Further genes annotated to more specific terms (11):
ACL5, ANAC026, AT1G08760, AT5G06610, EXO70A1, NAC007, NAC076, NAC101, NAC105, VND1, VND7

Identifier: GO:1905177
Parent terms: is a cell differentiation
Child terms with annotated genes: xylem vessel member cell differentiation (11)
